Disease: neonatal abstinence syndrome
Species: Homo sapiens
Database: Rat Genome Database disease ontology annotations
Description: A withdrawal disorder that is characterized by a group of problems that occur in a newborn who was exposed to addictive illegal or prescription drugs while in the mother's womb or postnatally following the discontinuance of drug treatment.
Identifier: DOID:9828
Synonyms: drug withdrawal syndrome in newborn; Neonatal Abstinence Syndromes; Neonatal Passive Addiction; Neonatal Passive Addictions; Neonatal Substance Withdrawal; Neonatal Substance Withdrawals
Parent terms: is a withdrawal disorder; is a syndrome; is a substance-related disorder; is a Infant, Newborn, Diseases
Evidence codes: HEP high-throughput expression pattern; IAGP association of genotype and phenotype

Genes annotated directly (6):
- GRIN2A (glutamate ionotropic receptor NMDA type subunit 2A): HEP PMID:34352367
- COMT (catechol-O-methyltransferase): ameliorates, IAGP PMID:26233486 | treatment, IAGP PMID:23632726; IAGP PMID:27983768
- OPRK1 (opioid receptor kappa 1): severity, IAGP PMID:26233486
- CYP2B6 (cytochrome P450 family 2 subfamily B member 6): treatment, IAGP PMID:28320034
- OPRM1 (opioid receptor mu 1): ameliorates, IAGP PMID:26233486 | treatment, IAGP PMID:23632726
- PNOC (prepronociceptin): severity, IAGP PMID:26233486
